Organism: Homo sapiens
Source: Harmonizome dataset DEPOD Substrates of Phosphatases
Set type: phosphatase
Association: substrate-phosphatase associations from curation of literature and protein informatics databases
Measurement: association by data aggregation

Genes (5):
- MAPK1 (mitogen-activated protein kinase 1)
- MAPK14 (mitogen-activated protein kinase 14)
- MAPK3 (mitogen-activated protein kinase 3)
- MAPK8 (mitogen-activated protein kinase 8)
- MAPK9 (mitogen-activated protein kinase 9)

Gene set: DUSP9
dual specificity phosphatase 9. The protein encoded by this gene is a member of the dual specificity protein phosphatase subfamily. These phosphatases inactivate their target kinases by dephosphorylating both the phosphoserine/threonine and phosphotyrosine residues. They negatively regulate members of the mitogen-activated protein (MAP) kinase superfamily (MAPK/ERK, SAPK/JNK, p38), which is associated with cellular proliferation and differentiation. Different members of the family of dual specificity phosphatases show distinct substrate specificities for various MAP kinases, different tissue distribution and subcellular localization, and different modes of inducibility of their expression by extracellular stimuli. This gene product shows selectivity for members of the ERK family of MAP kinases, is expressed only in placenta, kidney, and fetal liver, and is localized to the cytoplasm and nucleus. [provided by RefSeq, Jul 2008] (NCBI Entrez Gene Database, 1852)
Link: http://www.koehn.embl.de/depod/showp.php?gene=DUSP9
